GO term: pyruvate fermentation to lactate
Species: Drosophila melanogaster
Database: Gene Ontology annotations
Description: The anaerobic chemical reactions and pathways resulting in the breakdown of pyruvate into D-lactate or L-lactate.
Identifier: GO:0019244
Synonyms: lactate anabolism from pyruvate; lactate biosynthetic process from pyruvate; lactate formation from pyruvate; lactate synthesis from pyruvate
Parent terms: is a lactate metabolic process; is a pyruvate fermentation
Aspect: biological process
Evidence codes: IBA biological aspect of ancestor; IDA direct assay; IMP mutant phenotype; ISS sequence or structural similarity

Genes annotated directly (2):
- CG13334 (uncharacterized protein): involved in, ISS; IBA
- Ldh (Lactate dehydrogenase): involved in, IMP PMID:31399469; IMP (happens during response to bacterium; occurs in hemocyte (sensu Arthropoda)) PMID:31609200; IDA PMID:6819859; IBA
